Disease: retinitis pigmentosa 30
Species: Xenopus laevis
Database: Alliance of Genome Resources disease annotations
Description: A retinitis pigmentosa that has material basis in mutation in the FSCN2 gene on chromosome 17q25.
Identifier: DOID:0110406
Synonyms: FSCN2-related condition; RP30
Parent terms: is a retinitis pigmentosa
Evidence codes: IEA electronic annotation

Associated genes (2):
- fscn2.L (fascin actin-bundling protein 2, retinal L homeolog): implicated via orthology, IEA based on FSCN2 (Hsa)
- fscn2.S (fascin actin-bundling protein 2, retinal S homeolog): implicated via orthology, IEA based on FSCN2 (Hsa)
